Organism: Mus musculus
Source: miEAA, GO Annotations indirect mature

microRNAs (182):
mmu-let-7b-5p, mmu-let-7e-5p, mmu-miR-103-3p, mmu-miR-106a-5p, mmu-miR-107-3p, mmu-miR-10a-5p, mmu-miR-10b-5p, mmu-miR-1187, mmu-miR-1192, mmu-miR-1195, mmu-miR-1198-5p, mmu-miR-1199-5p, mmu-miR-122-5p, mmu-miR-124-3p, mmu-miR-124-5p, mmu-miR-125a-5p, mmu-miR-125b-5p, mmu-miR-128-3p, mmu-miR-132-3p, mmu-miR-135a-5p, mmu-miR-136-5p, mmu-miR-138-5p, mmu-miR-139-3p, mmu-miR-139-5p, mmu-miR-143-3p,
mmu-miR-146b-5p, mmu-miR-148a-3p, mmu-miR-149-5p, mmu-miR-15a-5p, mmu-miR-16-5p, mmu-miR-17-3p, mmu-miR-17-5p, mmu-miR-181a-5p, mmu-miR-182-5p, mmu-miR-1892, mmu-miR-1904, mmu-miR-1906, mmu-miR-190a-5p, mmu-miR-1946a, mmu-miR-1950, mmu-miR-1954, mmu-miR-1955-3p, mmu-miR-1955-5p, mmu-miR-195a-5p, mmu-miR-1960, mmu-miR-199a-5p, mmu-miR-19b-3p, mmu-miR-1b-5p, mmu-miR-200a-3p, mmu-miR-200b-3p,
mmu-miR-203-3p, mmu-miR-204-5p, mmu-miR-205-5p, mmu-miR-20a-5p, mmu-miR-210-3p, mmu-miR-212-3p, mmu-miR-217-5p, mmu-miR-219a-5p, mmu-miR-21a-5p, mmu-miR-22-3p, mmu-miR-223-3p, mmu-miR-24-3p, mmu-miR-26a-5p, mmu-miR-27a-3p, mmu-miR-297a-5p, mmu-miR-297b-3p, mmu-miR-298-5p, mmu-miR-29b-3p, mmu-miR-301b-3p, mmu-miR-302c-3p, mmu-miR-3062-5p, mmu-miR-3065-5p, mmu-miR-3077-3p, mmu-miR-3082-5p, mmu-miR-3089-5p,
mmu-miR-3090-3p, mmu-miR-3097-5p, mmu-miR-3098-3p, mmu-miR-30b-3p, mmu-miR-30e-5p, mmu-miR-3102-3p, mmu-miR-3105-3p, mmu-miR-3105-5p, mmu-miR-320-3p, mmu-miR-324-3p, mmu-miR-324-5p, mmu-miR-329-3p, mmu-miR-329-5p, mmu-miR-335-3p, mmu-miR-339-5p, mmu-miR-340-5p, mmu-miR-343, mmu-miR-345-3p, mmu-miR-3470b, mmu-miR-3473c, mmu-miR-3473d, mmu-miR-34a-5p, mmu-miR-34b-5p, mmu-miR-351-5p, mmu-miR-3572-3p,
mmu-miR-362-3p, mmu-miR-362-5p, mmu-miR-375-3p, mmu-miR-377-3p, mmu-miR-378a-3p, mmu-miR-378b, mmu-miR-421-5p, mmu-miR-425-5p, mmu-miR-429-3p, mmu-miR-449a-5p, mmu-miR-452-3p, mmu-miR-466a-3p, mmu-miR-466a-5p, mmu-miR-466b-3p, mmu-miR-466c-3p, mmu-miR-466d-3p, mmu-miR-466d-5p, mmu-miR-466e-3p, mmu-miR-466e-5p, mmu-miR-466f-3p, mmu-miR-466h-5p, mmu-miR-466i-3p, mmu-miR-466i-5p, mmu-miR-466j, mmu-miR-466k,
mmu-miR-466l-5p, mmu-miR-466m-3p, mmu-miR-466m-5p, mmu-miR-466n-3p, mmu-miR-466n-5p, mmu-miR-466o-3p, mmu-miR-466p-3p, mmu-miR-466p-5p, mmu-miR-466q, mmu-miR-467f, mmu-miR-467g, mmu-miR-471-3p, mmu-miR-488-3p, mmu-miR-490-3p, mmu-miR-494-3p, mmu-miR-495-3p, mmu-miR-497a-5p, mmu-miR-503-5p, mmu-miR-5101, mmu-miR-5104, mmu-miR-511-3p, mmu-miR-5113, mmu-miR-5114, mmu-miR-5120, mmu-miR-541-5p,
mmu-miR-544-3p, mmu-miR-546, mmu-miR-582-5p, mmu-miR-590-3p, mmu-miR-665-3p, mmu-miR-668-3p, mmu-miR-669b-5p, mmu-miR-669c-3p, mmu-miR-669f-3p, mmu-miR-669m-3p, mmu-miR-669m-5p, mmu-miR-674-5p, mmu-miR-677-5p, mmu-miR-684, mmu-miR-7013-3p, mmu-miR-703, mmu-miR-706, mmu-miR-709, mmu-miR-713, mmu-miR-7214-5p, mmu-miR-7234-5p, mmu-miR-741-3p, mmu-miR-758-3p, mmu-miR-759, mmu-miR-7b-5p,
mmu-miR-804, mmu-miR-871-5p, mmu-miR-875-5p, mmu-miR-876-5p, mmu-miR-883a-3p, mmu-miR-883b-3p, mmu-miR-9-5p

microRNA set: response to oxidative stress (GO:0006979)
